# ZNF497 (zinc finger protein 497)

Organism: Homo sapiens
Source: DoRothEA, low-confidence levels D and E
Confidence scale: A (highest, curated) to E (lowest, predicted from motifs or co-expression)

Confidence E, positive mode of regulation (340):
A1BG AARS2 ABCA2 ABCB8 ABCC10 ABHD14B ACAD10 ACBD4 ACRBP ACSF3 ACY1 ADAMTS13 ADCK2 ADCK5 ADGRB1 AGBL2 AGRN ALKBH6 ANKK1 ANKMY1 AP1G2 ARHGAP33 ARMH1 ATAT1 ATF6B
BAIAP2L2 BRAT1 BRME1 BSCL2 BTBD2 C20orf96 C21orf58 C2orf15 C2orf81 C5orf63 C8orf82 CAPS CATIP CC2D1A CCDC183 CCDC191 CCDC24 CCDC61 CCDC74B CDC42BPG CDK20 CDK5 CDV3 CELSR2 CEP164
CFAP43 CFAP44 CHKB-CPT1B CLBA1 CLCN2 CLIC4 CLXN CNNM3 CNPY3 COG8 COPS7B COQ4 COQ8B CRACR2B CREB3L4 CROCC CRTC1 CSTPP1 CUL7 CUL9 CYB561A3 CYSRT1 DALRD3 DCST2 DENND6B
DGCR2 DHRS1 DHX58 DMAP1 DNAAF8 DNAL4 DNALI1 DOC2A DOK4 DRC3 DTX3 DUSP28 DYNC2I2 DYRK1B DZANK1 EFCAB6 EHMT2 EME2 ENDOV ENTPD2 ENTPD8 EPS8L2 ERBB2 ERCC2 FAAH
FASTK FBXL19 FBXL8 FBXW9 FCSK FRS3 FUZ GALNS GALT GATD1 GHDC GIGYF1 GLI4 GRID2IP GSTA4 HAGHL HCN3 HDAC10 HEMK1 HEXIM2 HSD11B1L IFT140 IL17RC IL17RE INCA1
ING4 INO80E INTS1 IQANK1 IQCC IQCE IQCN IRF3 ITFG2 KATNIP KCNH3 KDM8 KIAA0319L KIFC2 KLC4 L3MBTL1 LARGE2 LDHA LETMD1 LHX4 LLGL2 LMTK3 LMX1B LPAR2 LRRC14
LRRC45 LRRC56 LRRC75B LRRN2 LTBP3 MAMDC4 MAN1B1 MANEAL MAP3K12 METTL25B MIEF2 MKS1 MMS19 MORN1 MRI1 MST1 MTHFSD MZF1 NAPEPLD NAPSA NAT14 NEIL1 NEK8 NFYC NHLRC4
NICN1 NOXA1 NPRL3 NUDT16L1 NUMA1 NUP210 OGFOD2 OSBPL7 P2RX6 P4HTM PAK4 PASK PCBD2 PCSK4 PCYOX1L PDE6B PEX11G PGAP2 PIGO PIP5KL1 PLA2G6 PLEKHA6 PLEKHG4 PLXNB2 PNMA8B
PODNL1 POLL POLRMT PPOX PPP1R37 PRMT7 PROCA1 PROM2 PRR12 PRRT3 PTK7 PXMP4 RAB36 RABEP2 RABL2A RABL2B RARG RBM4B RECQL5 RFX1 RIBC1 RNF170 ROGDI RPP25L RRAGC
RTKN SAMD10 SARM1 SAXO2 SCAMP4 SCAMP5 SCRIB SFI1 SH2B1 SH3GLB2 SIRT3 SIRT5 SLC16A8 SLC26A1 SLC27A1 SLC2A11 SLC33A2 SLC34A3 SLC37A1 SLC37A4 SLX4IP SMIM10L2A SMIM10L2B SMIM5 SMPD3
SNAPC4 SPACA9 SPIRE2 SPPL2B SPSB3 SSH3 STK11IP STK25 STK36 SUFU SUGP1 SWSAP1 SYNGAP1 SYTL1 TAB1 TAF1C TARS2 TAS1R3 TCTN1 TCTN2 TEKTIP1 THBS3 TIGD5 TKFC TMEM101
TMEM107 TMEM187 TMEM218 TMEM229B TMEM42 TMEM9 TMEM94 TMEM98 TNK2 TNRC18 TOM1L2 TONSL TOP6BL TPCN1 TRIM17 TRIP6 TSC2 TSGA10 TSLIG3C TSSK6 TSTD1 TTC12 TTC22 TTC36 TUBGCP6
TYSND1 USP40 VILL VMA22 VMAC VPS52 VPS9D1 VSIG10 WBP1 WDR24 WDR31 WDR54 WDR90 WDR97 ZBTB22 ZC3H4 ZFP41 ZGLP1 ZNF135 ZNF19 ZNF236 ZNF276 ZNF296 ZNF311 ZNF334
ZNF444 ZNF512B ZNF517 ZNF605 ZNF606 ZNF675 ZNF75D ZNF763 ZNF775 ZNF784 ZNF789 ZNF793 ZNF837 ZNF839 ZNF862
